Organism: Homo sapiens
Source: miEAA, Published cell specific mature

microRNAs (12):
- hsa-miR-4536-3p
- hsa-miR-5701
- hsa-miR-5680
- hsa-miR-548ak
- hsa-miR-106b-3p
- hsa-miR-155-5p
- hsa-miR-95-3p
- hsa-miR-5000-3p
- hsa-miR-3912-3p
- hsa-miR-4443
- hsa-miR-4422
- hsa-miR-4999-5p

microRNA set: Lymphocyte
